Organism: Homo sapiens
Source: Enrichr library lncHUB lncRNA Co-Expression
Set type: genes whose expression correlates most with the named gene across public RNA-seq samples
Resource: https://amp.pharm.mssm.edu/lnchub/

Genes (100):
ADGRE2 AGO4 ANKRD13D ARL17A ARL17B ARRDC5 ATG16L2 ATP8B4 BIN2 BTBD18 BTK C11orf21 C16orf54 CCDC200 CCDC62 CCNL1 CD160 CD69 CDYL2 CIMAP1A CLEC12A CNTRL DENND3 DOCK2 DOCK8
DOK3 EAF2 EBLN2 EVI2B FAM229A FLT3 FMNL1 FUT7 GAB3 GABRR2 GAPT GCNT7 GRK2 HELB IKZF1 IL17RA INPP5D IRGM ITGAL JAK3 LAIR1 LAT2 LCP1 LINGO3 LRRC37A
LRRC37A2 LYL1 MDM4 MIS18BP1 MPHOSPH9 MYO1F NAIP NCKAP1L NFKBID NLRP3 NPIPB5 NPIPB6 NPIPB8 NPIPB9 NUTM2G P2RY8 PABPN1L PAN3 PARVG PEAK3 PIK3CG PLEK POLG2 POU2F2 PRKCB
RASGRP2 RELT RGS18 RNASE3 RSKR RUNX2 SIRPB2 SPDYE1 SPDYE16 SPDYE17 SPDYE2 SPDYE21 SPDYE2B SPDYE3 SPDYE5 SPDYE6 SPDYE8 SPDYE9 SRGN TSPAN16 TSSK3 TSSK4 TTC24 TTLL8 UBE2J1

Gene set: LINC01227
